Organism: Mus musculus
Source: Enrichr library MGI Mammalian Phenotype Level 4 2024
Set type: genes associated with a phenotype
Resource: http://www.informatics.jax.org/

Genes (253):
Zfp746, Setd5, Fbxo10, ARF2P, Drc7, Bnc1, Col1a1, Mir100, Elovl3, Krt71, Cdc23, Dusp18, Rprd2, Polr1c, Btd, Barx2, Tmprss6, Baz2b, Cisd2, Atp7a, Edaradd, Edar, Chic2, Xylt1, Snai2,
Per2, Mmaa, Prss56, Slc41a2, Eml4, Mcm2, Dnase1l2, Mapk15, Gsto1, Cyp19a1, Acy1, Taok3, Ints7, Dusp7, Hectd1, Hif1an, Hells, Luc7l, Adam17, Myo10, Fancl, Pacrg, Gpatch4, Oca2, Utp20,
Hspd1, Cdc50b, Senp7, Otc, Bcl2, Tmem131, Cgref1, Rab28, Fnta, Slc24a3, Mbtps1, Ttc7b, Sdc2, Stmn3, Obp2b, St7, Tspyl1, Tmem72, Ednrb, Slc39a10, Irx6, Srsf5, Mettl16, Lmna, Myo5a,
Atp2b3, Polg, Brd3, Endog, Wnt10a, Vdr, Alg1, Tyrp1, Mysm1, Rigi, Alg8, Zc3h13, Cspp1, Pxdn, Cxcl17, U2af1, Casr, Sparc, Lyst, Pax3, Palmd, Snap23, Chmp7, Kctd19, Caskin1,
Snx5, Wdr6, Tesk2, Usp39, Mypn, Lancl2, Prodh, Tat, Fndc3b, Tmem79, Ecpas, Mprip, Trank1, Rab38, Rag1, Sf3b3, Aph1b, Dapl1, Tbx15, Zzef1, Myom2, Rlbp1, Ptprk, Nol9, Mitf,
Klhl32, Smc3, Sufu, Slc30a4, Cep350, Ostm1, Mgrn1, Brip1, Zc3h11a, Slc45a2, Smoc1, Hipk4, Trip13, AU040320, Kit, Adcy1, Ctif, Coro2b, Plxnb2, Atr, Acadsb, Bloc1s6, Prr9, Mfsd8, Ggt1,
Qsox1, Bex1, Oat, Wdr12, Mc1r, Hnrnph2, Kitl, Emc4, Dct, Bltp2, C7, Klhl5, Vps26c, Rnf168, Dcp2, Rbpms2, Arpc2, Ap2a1, Eif3f, Srsf4, Alg9, Cldn4, Naa10, Cyb561, Afg1l,
Nadk2, Clcn7, Eda, KIAA1549L, ZNF438, Nars2, Mgme1, Agbl1, Tuba8, Slc24a5, Arpc5l, Tubb2a, Tm9sf3, Safb2, a, Srbd1, Col17a1, Mxra8, Brca1, Fcrla, Lama4, Zswim5, Slc6a19, Mpzl2, Tasor2,
Rbm6, Zc3h4, Prkcz, Dync1li2, Crot, Ovol1, Zfp512, Pah, Sbno1, Pde3b, Lmod3, Pcm1, Ddx59, Sel1l3, Cotl1, Mical3, Tnks2, Atrn, THUMPD3-AS1, Tcea2, Rxylt1, Dtnbp1, Sox10, Saxo4, Cog6,
Frem2, SI, Tmem163, Rcc2, Sik3, Rab27a, Tfec, Bend3, Atp9b, Plod2, Krt35, Ppfia1, L1cam, Dram2, Adamts20, Zc3h7a, Tyr, Mpv17l2, Samd11, Tnrc6c, Erp44, Ak4, Pfas, Rln3, Igfbp3,
Tmt1b, Mir129-2, Hdac7

Set: Abnormal Coat/Hair Pigmentation MP:0002075
